Organism: Homo sapiens
Source: Enrichr library HuBMAP ASCT plus B augmented w RNAseq Coexpression
Set type: marker genes of a cell type
Resource: https://hubmapconsortium.github.io/ccf-asct-reporter/

Genes (90):
ADAM32, ADAMTSL3, ANKUB1, APOL4, AQP6, ASB3, ASTN2, ATXN3, BSND, C4orf36, CA5A, CCDC122, CCDC125, CCDC180, CCDC30, CDC20B, CFAP107, CFAP221, CFAP54, CFAP69, CFAP74, CIMIP5, CLN5, CYSLTR1, DCDC1,
EFCAB12, EPPIN, FAM221A, FAM227A, FAM228B, FBXL20, FBXO15, FRK, GABPB2, GALR1, HNRNPA1P54, HTN1, INTU, KIAA1328, KIAA2012, KIF6, KIR3DX1, KIT, KLRD1, KPNA5, LRRC57, LRRC74B, MDM4, MIPOL1, MORN3,
MPV17L, MRPS17P1, N4BP2L2, NEK5, NPAP1, NPFFR1, ODF2L, OLA1P3, OR7D2, OR7E94P, ORC4, PCDHB1, PPIAL4G, RPAP2, RPS6KA5, SAG, SEC14L6, SLC26A7, SLC35E3, SLC36A2, SLC4A1, SLC9A4, SPATA6L, SPEF2, STMND1,
TCF23, TMEM212, TMEM213, WDPCP, YWHAQP5, ZBTB8B, ZC3H11D, ZNF19, ZNF26, ZNF383, ZNF471, ZNF493, ZNF713, ZNF793, ZNF891

Set: Collecting Duct Intercalated Cell Type A (id:123)
